Disease: AGEP
Species: Homo sapiens
Database: DisGeNET, all sources
UMLS: C0863129
Class: Disease or Syndrome

Score below 0.1, mostly text-mined (9):
- IL17A (interleukin 17A)
- IL36RN (interleukin 36 receptor antagonist)
- ALB (albumin)
- CSF2 (colony stimulating factor 2)
- IL1A (interleukin 1 alpha)
- IL1B (interleukin 1 beta)
- CXCL8 (C-X-C motif chemokine ligand 8)
- TNF (tumor necrosis factor)
- CARD14 (caspase recruitment domain family member 14)
